Organism: Homo sapiens
Source: ChEA3 tissue library, pancreas
Content: genes co-expressed with the factor in samples of this tissue

Co-expressed genes (300):
HIVEP1, PHF21A, EP300, YLPM1, KCTD9P5, ETV6, RP11-334A14.2, RP11-328C8.2, HIVEP2, USF3, MTCYBP3, ATXN7, AP000860.2, GATAD2B, HMGN1P2, NPM1P30, RP11-392A14.9, TRIM33, WAC, COX6CP13, PXK, MFSD1P1, NIFKP8, MTND4LP16, SEC24B,
OLA1P1, ASB15, SOS1, RP11-382B18.5, BRD7P4, RP11-668G10.2, AC004893.10, TPM3P1, IKZF4, RP11-927P21.12, MTND4P10, KCNJ9, PRDM2, AC008074.1, GPR135, KB-1907C4.2, SCAF4, EMSY, OR10D3, TAS2R15P, VN1R17P, ZNF70P1, RFKP1, TECTA, ZNF507,
MORF4L1P1, KMT2C, CTB-95B16.1, RP11-82O19.2, BCOR, CYB5D1, UBQLN1P1, ARID2, MTND5P26, LATS1, RP11-88H1.1, RP11-332O19.2, RPL12P20, MTATP6P17, RP11-1072N2.4, MTCO3P17, CTD-2339M3.1, VEZF1, NUP214, UQCRFS1P3, OCLM, CIR1P2, NCOA1, BRAF, DENND4A,
NUTM2HP, NCOA6, SOX5, SYNJ1, RP11-927P21.6, MTND2P2, DNAJC19P6, RP11-809N8.6, RP5-1073F15.1, PROSER1, INO80D, PPP3R2, WDR19, AGKP1, RPS29P24, RP11-571F15.2, DNAJC19P1, SIN3A, MTCO2P11, CBLL1, RP11-1113C11.2, RP1-232L22__A.1, RP11-537I16.2, RP11-17P16.2, DNM1P24,
IDI2, HELZ, TET2, RP11-399E6.2, KAT6A, SMG1, DNAJC19P5, AP004289.2, RLIMP1, NPM1P43, RP11-551G24.2, SETD2, CNOT4, MTND5P2, RP11-548H18.2, ZNF746, WNK1, MTND4P14, SLC10A5, LCOR, TAB2, RP11-159H10.4, RSL24D1P8, SPRED3, MASP2,
AAK1, PSMD10P1, MTRNR2L13, HNRNPRP1, USP24, RNF32, RP11-950K24.2, KIR2DS5, RP11-271K11.5, SPEN, FKBP1AP2, ALMS1, REV3L, RAB7A, MTND6P32, MARF1, KRTAP2-5P, H2AZP4, SAP130, RNF111, SENP1, PCM1, HCG19P, RP11-775J23.2, PDZK1P1,
MTND1P11, PRR14L, ASH1L, RP11-340C20.3, OTUD4, MTND4LP3, RIMKLBP1, PSMD8P1, RP11-382A20.1, R3HDM1, RP11-382D8.3, SH3BP5, NFAT5, RPL36AP48, AC092641.2, MTCO3P2, MED13, C3orf49, MAPK6P3, RP11-33E15.1, TAC4, RPL31P20, RP3-425C14.6, POM121C, RP11-359H3.4,
CTD-2014N11.2, TAS2R60, ANKRD17, RP1-102E24.6, RP1-298M8.1, RP11-697E2.6, MTCO2P17, CEP68, RP11-710E1.1, AC006133.3, PDS5B, NIPA2P1, RP11-50E11.2, SMG7, MLLT10, EIF4A1P8, RICTOR, PHC3, IL31, RP11-359I18.1, FCF1P4, ZNF571, KANSL1, RP11-511H9.3, AC012513.4,
RP11-811J10.1, AFF1, CPNE8, IQCN, AGO2, OR8A3P, MTND3P17, RP11-573M3.3, SUPT20H, MAP1B, TBC1D3H, RP11-434C1.5, UBE2Q2P8, RP11-834C11.7, RP11-403E24.1, RBBP6, XRN1, RP11-274B21.1, ZC3H6, RP11-397P13.7, OR51B3P, LL0XNC01-177E8.2, RP11-45J1.1, DAO, XXBAC-B476C20.11,
MARK3P3, SEC61A2, HNRNPA1P76, CLIP3, CSNK2A2, RP11-164N20.2, RPL7P35, DNAJC19P4, HPRT1P3, MTND6P18, RP3-406A7.5, RP11-568J23.7, RPL36AP33, RP11-527L4.9, BP-21201H5.1, NUTM2E, CABS1, AC131056.6, JMJD1C, RPRD2, RP11-182I10.1, RP11-509P12.1, RSL24D1P2, RP11-427P5.3, MTCYBP32,
AP000641.1, LHX4, CALM2P2, SUMO2P8, RP5-859I17.3, ARHGEF12, MAP4K3, RP11-512N21.1, MAMLD1, EEF1A1P39, RP11-655M14.4, YTHDC2, CTC-421K24.1, PPP4R4, RUNX1T1, DDX18P1, KCNAB1, TRPC7, KRT8P43, CYCSP42, HNRNPA1P29, TULP2, OR7E87P, AC062022.1, RNF38,
RP11-62C3.8, COX5BP2, DHX9P1, HNRNPA1L2, SLC24A1, MTATP6P19, CLUHP6, RP11-136F16.2, TIMM8BP1, NHLRC2, ATP5MFP6, RP11-18B3.3, RBM33, RP11-407N17.2, OR8B3, MCCD1P1, RPS2P41, OR5B10P, SENP6, HMGB3P7, MYSM1, HIGD1AP9, SUMO2P14, DDI2, RP11-6L6.2

Transcription factor: RFX7 (regulatory factor X7)
